Organism: Homo sapiens
Source: ChEA3 tissue library, skin
Content: genes co-expressed with the factor in samples of this tissue

Co-expressed genes (300):
ARHGAP32, ARHGEF12, C1orf21, VAV3, VPS13D, CTNND1, KDM7A, DSC3, MYCBP2, DSC1, LNPEP, RAPGEF5, TET2, MBNL3, PTPN3, SYNE2, PLXDC2, MED13L, DSP, SACK1B, WDFY3, WNK1, ATP11B, EXPH5, GAB1,
PNRC1, KDM3A, WDR26, STRN, RALGAPA2, KAT6A, ITSN2, UTRN, DOCK9, ATG2B, ANKHD1, POF1B, ALDH3A2, PALMD, ELF1, ABCA12, CDON, MACF1, DICER1, SH3RF2, HECTD1, PPP1R12B, BRAF, RELCH, MRTFB,
MEGF9, FOXN3, WWP1, TAOK1, RALGAPA1, ABLIM1, DIP2B, DSG1, ITPR2, CRYBG3, KIAA1671, GAREM1, KIF13B, EFCAB14, CLIP1, FAT2, CXCL14, KLF3, PIK3R1, RBL2, BLTP1, ATXN7, PLA2G4F, CASP14, PIK3C2G,
GSDMC, ATP13A4, SESN3, IDE, KRT10, NCOA1, GRHL1, SMG1, AHR, GCSAM, CAST, HIPK3, CCDC3, PLD1, LRBA, SPEN, EXOC6B, TP63, NTRK2, DENND4C, UBN2, MAST4, EP300, HLF, KRT2,
FHIP1A, FRMD4B, MARF1, PPP1R13B, ZBTB7C, PARM1, POU2F3, IFFO2, ELK4, SP1, ANKRD12, SVIL, MAP3K2, MFSD6, TMEM131, KIAA1217, CNOT6L, CRYBG1, NIPBL, CA12, AKAP13, AHNAK2, PPP4R3B, KCTD12, NEBL,
FLG2, IQGAP1, SDR42E1, PDZD2, TACC2, PPM1L, SNRK, RORA, EMP2, TRIM29, PATJ, NIPAL2, LRP4, PKP1, SOS1, ALDH2, CDHR1, MED13, AGO4, ERAP1, SH3GLB1, AFF4, NFAT5, KLF8, CASZ1,
ASH1L, CD207, MCC, EEF2K, LRCH1, TMEM273, TCP11L2, RAPH1, ARAP2, TNFSF10, ZNF750, JAK2, CLCA2, DOP1A, RBM33, IL36R, TIAM1, PTGER3, CSF1R, ESYT2, ITM2B, ECM2, NFATC3, PPL, PTBP3,
CCSER2, GOLGA8N, SRSF5, PTPRE, GATAD2B, PARD3, CYP26B1, GATA3, SOS2, BTAF1, RASSF5, RAPGEFL1, NDEL1, TXNIP, TTC39B, MNDA, ZC3H6, TRPV6, CALCOCO1, NOD2, CD36, KMT2C, PTPN13, TMEM154, KREMEN1,
REL, GULOP, AFF1, PLEKHG1, TPPP, NR3C2, SELENOP, ACVR1B, CEP350, AP1G1, MPEG1, PER3, MTSS1, PRSS48, HLA-DQB2, DDI2, FLG, THBD, FGFR3, RAB27B, APPL1, SACK1F, SCEL, CREG1, ASXL2,
RALGAPB, NBPF19, PPFIBP2, AHNAK, BRD10, LTB4R, SH3D19, AKAP11, RGS5, PLA2G4E, ANKRD17, DDX17, UBR3, HIVEP1, NOTCH2NLA, TC2N, SLK, CD74, EGLN3, KRT1, SPG11, FOXN1, SMARCA2, AFDN, HIVEP2,
YBX3, TRIM33, JMY, NEURL1B, CD93, NOTCH2, ACP3, MTUS1, CYP4F12, KDM2A, PAFAH1B1, ATP6V1C2, ISM1, PIK3C2B, NCOA3, RORC, PTPN21, CHP2, HERC1, PTPRB, RXRA, ANK3, EPN2, SGMS1, MPP7,
PRKCH, ARG1, PDK3, HECTD4, NCOA2, PLXNA4, WDFY2, SYNE1, BRWD1, PPP2R2C, ARHGAP5, TNKS2, RFX7, DOCK1, ZZEF1, BAZ2B, BMPR2, PDCD6IP, MTMR3, BICD2, PLVAP, LAMB4, EPHB6, DUOX1, AIF1

Transcription factor: MEF2A (myocyte enhancer factor 2A)
